Organism: Drosophila melanogaster
Source: FlyBase phenotype annotations (phenotypic class, or the anatomical structure affected)

Genes whose perturbation gives this phenotype (1):
- Ir56b (Ionotropic receptor 56b): Ir56b<1.CRISPR> PMID:35294865

Phenotype: prothoracic leg tarsal taste bristle 4s
Short taste bristle of tarsal segment 4 of the prothoracic leg. It is located distal to bristle 4c on the ventral tarsal segment 4. One is found on the medial side of the leg and one on the lateral side. It can respond to a range of sugars and some bitter compounds.
Identifier: FBbt:00048182
Parent terms: is a prothoracic leg tarsal taste bristle; part of tarsal segment 4
